PFOCR Pathway Figure Associations 2024
Organism: Homo sapiens
Source: Harmonizome
Sets of genes/proteins extracted from pathway figures in research publications using optical character recognition, updated for 2024

## PMC1431720__F8
Combined network of signaling components required for the production of cytokines (Pathway Figure Optical Character Recognition, )
Genes: IFNG, STAT1

## PMC2667769__F5
Defective respiration of Δisc1 in the post-diauxic phase (Pathway Figure Optical Character Recognition, )
Genes: MT-ATP6, CIT, MT-CO2

## PMC10255413__F2
Biosynthetic pathway of chlorophyll (Pathway Figure Optical Character Recognition, )
Genes: CPOX, MGP, POR, PPOX

## PMC10541724__F7
Schematic illustration showing that CSSC-EVs mediated the LESC phenotype by regulating the Notch1 pathway through miRNAs (Pathway Figure Optical Character Recognition, )
Genes: HES1, NOTCH1

## PMC3077082__F4
Microbial manipulation of receptor crosstalk in innate immunity (Pathway Figure Optical Character Recognition, )
Genes: CD47, RAC1, TLR1, TLR2

## PMC10384322__F2
Free Radical and Viral Infection: A Review from the Perspective of Ferroptosis (Pathway Figure Optical Character Recognition, )
Genes: CD4, GPX4, LPO, ROS1, TF, TLR4

## PMC3214149__F3
Schematic overview of CagL and CagA-mediated signal transduction pathways involved in H (Pathway Figure Optical Character Recognition, )
Genes: ASB1, CRK, CSK, RAC1

## PMC11033207__F10
Redox signaling and skeletal muscle adaptation during aerobic exercise (Pathway Figure Optical Character Recognition, )
Genes: HIF1A, NOX4, PECAM1, SIRT1

## PMC10920255__F1
Macrophages participate in mediating inflammatory pain in GA (Pathway Figure Optical Character Recognition, )
Genes: NLRP3, TLR4

## PMC2662565__F3
Bipolar disorder: from genes to behavior pathways (Pathway Figure Optical Character Recognition, )
Genes: BDNF, CTNNB1, MARCKS

## PMC2663056__F3
Fuzzy Logic Analysis of Kinase Pathway Crosstalk in TNF/EGF/Insulin-Induced Signaling. (Pathway Figure Optical Character Recognition, )
Genes: CASP8, EGF, TNF

## PMC10377929__F7
Escin Activates Canonical Wnt/Beta-Catenin Signaling Pathway by Facilitating the Proteasomal Degradation of Glycogen Synthase Kinase-3B in Cultured Human Dermal Papilla Cells (Pathway Figure Optical Character Recognition, )
Genes: APC, CTNNB1, LRP5, LRP6

## PMC2880413__F2
Networks for (A) Biological network (B) Network MDL approach (C) PMDL approach The performance on the algorithms is performed on a biological data set (Pathway Figure Optical Character Recognition, )
Genes: CDC20, CDC27, CHD1, SMC3

## PMC2605957__F7
Unsaturated fatty acid regulation of cytochrome P450 expression via a CAR-dependent pathway (Pathway Figure Optical Character Recognition, )
Genes: CD36, HGF, POR

## PMC10741038__F5
PC biosynthesis in S (Pathway Figure Optical Character Recognition, )
Genes: PC, PGP, PSD

## PMC1963416__F1
Signaling mechanisms for the activation of HAT and HDAC (Pathway Figure Optical Character Recognition, )
Genes: HDAC1, HDAC2, HDAC8, NGF

## PMC2596750__F8
TNFR1 and LTBR ligation-induced signaling in vascular EC (Pathway Figure Optical Character Recognition, )
Genes: CXCL12, CXCL2, LTBR, TNF

## PMC10770036__F0
Novel dual inhibitors of PARP and HDAC induce intratumoral STING-mediated antitumor immunity in triple-negative breast cancer (Pathway Figure Optical Character Recognition, )
Genes: B2M, CCL5, CGAS, CXCL10, IRF3, TBK1

## PMC3203699__F8
TRAF3-mediated positive and negative regulation of IFN signaling (Pathway Figure Optical Character Recognition, )
Genes: IRF3, IRF7, MAVS, TANK, TRAF3

## PMC1397816__F1
Inhibition of canonical Wnt signalling pathway in the absence of Wnt signals (Pathway Figure Optical Character Recognition, )
Genes: APC, CTNNB1, LRP5, LRP6

## PMC2522268__F1
Interferon-inducible antiviral effectors (Pathway Figure Optical Character Recognition, )
Genes: IFNAR2, IFNGR2, JAK2, TYK2

## PMC3233564__F3
Mammalian MAPK signaling pathways (Pathway Figure Optical Character Recognition, )
Genes: MAF, MAX, TRAF2

## PMC1716221__F1
Dominant role for glucose in B cell compensation of insulin resistance (Pathway Figure Optical Character Recognition, )
Genes: FOXO1, GCK, IGF1, INSR, IRS2, PDPK1

## PMC11126125__F4
Immune response induced by DTMUV infection and its immune evasion (Pathway Figure Optical Character Recognition, )
Genes: IRF3, MAVS, TBK1, TRIM32, TRIM56

## PMC1934395__F2
Combined Effects of Thrombosis Pathway Gene Variants Predict Cardiovascular Events (Pathway Figure Optical Character Recognition, )
Genes: APC, CRP, F5, ICAM1, TG, THBD

## PMC10820833__F2
Cellular senescence pathways affected by Tax (Pathway Figure Optical Character Recognition, )
Genes: ATM, ATR, SSB

## PMC2924908__F2
Complement - a key system for immune surveillance and homeostasis (Pathway Figure Optical Character Recognition, )
Genes: APC, CRP, GAN, VTN

## PMC11040167__F6
Nrf2/ARE pathway as a potential target to ameliorate atrazine-induced endocrine disruption in granulosa cells (Pathway Figure Optical Character Recognition, )
Genes: ATR, KEAP1, MAF

## PMC2048738__F1
Reactions of the Calvin cycle, starch synthesis, photosynthetic carbon oxygenation pathway, triose-P export, and Suc synthesis represented in the model (Supplemental Appendix S1, A and B) (Pathway Figure Optical Character Recognition, )
Genes: GCA, GIP, HPR

## PMC2842525__F2
IFNA signal transduction (Pathway Figure Optical Character Recognition, )
Genes: JAK1, STAT1, STAT2, TYK2

